RP5-875O13.1
Homo sapiens, miEAA, NPInter mature

microRNAs (19):
hsa-miR-211-3p, hsa-miR-3183, hsa-miR-4469, hsa-miR-106a-3p, hsa-miR-149-3p, hsa-miR-6081, hsa-miR-3177-5p, hsa-miR-4440, hsa-miR-432-5p, hsa-miR-4734, hsa-miR-185-3p, hsa-miR-3135b, hsa-miR-6134, hsa-miR-3120-3p, hsa-miR-2467-3p, hsa-miR-34a-3p, hsa-miR-3126-5p, hsa-miR-4721, hsa-miR-608
